# B.alapapa

Organism: Caenorhabditis elegans
Source: Alliance of Genome Resources curated wild-type expression

Cell of male proctodeum, post-embryonic pedigree B.alapapa.

Genes expressed here (1):
- lin-29 (C2H2-type domain-containing protein;Zinc finger transcription factor lin-29): (Nematoda Life Stage, immunohistochemistry) PMID:9986728

Identifier: WBbt:0004834
Parent terms: is a proctodeal cell
